Organism: Sus scrofa
Source: miEAA, miRBase Cluster precursor

microRNAs (2):
ssc-mir-30a, ssc-mir-30c-2

microRNA set: chrUScaf3160 200546 226596
